Organism: Homo sapiens
Source: Enrichr library Rummagene kinases
Set type: gene sets mined from supplementary tables of open-access papers
Resource: https://rummagene.com/

Genes (48):
ANXA11 TBC1D14 TNIP2 RP9 GFI1 H2AZ2 TMEM258 CXCL3 FLII GLO1 WWP1 MTHFD1L GSDMA AKR1B1 CXCL1 FIBP KLC1 DENND10 RAB8B LYAR MPST FBXO7 PVR CXCL2 UEVLD
DENND10P1 MAP7 PRPS2 DNAJC4 CLCN4 RGS17 GATA2 YES1 PTOV1 PDIA5 TOR1AIP2 TMEM106C MARCKS OSER1 NFKBIE PLSCR4 CDCA7L USP46 HMGB2 RWDD1 IFT52 ST7 MRPL48

Set: PMC3853418-1756-8935-6-34-S3.pdf-26-FYN FYN
Study: PMC3853418
